optic atrophy 11
Rattus norvegicus, Rat Genome Database disease ontology annotations

An optic atrophy characterized by delayed psychomotor development, intellectual disability, ataxia, optic atrophy, and leukoencephalopathy consistent with mitochondrial dysfunction that has material basis in homozygous or compound heterozygous mutation in the YME1L1 gene on chromosome 10p12.1.

Identifier: DOID:0111436
Synonyms: OPA11
Parent terms: is a autosomal recessive disease; is a Hereditary Optic Atrophies
Evidence codes: ISO sequence orthology

Genes annotated directly (1):
- Yme1l1 (YME1-like 1 ATPase): ISO from OMIM; ISO from ClinVar PMID:25741868
